Organism: Bos taurus
Source: Gene Ontology annotations
Aspect: biological process
Evidence codes: IDA direct assay; ISS sequence or structural similarity

Genes annotated directly (1):
- PPP4C (protein phosphatase 4 catalytic subunit): involved in, IDA PMID:10026142

Genes annotated directly: involved in, ISS (13):
- AAK1 (AP2 associated kinase 1)
- CAMK2D (calcium/calmodulin dependent protein kinase II delta)
- CDK2 (cyclin dependent kinase 2)
- CSNK1A1 (casein kinase 1 alpha 1)
- CSNK1D (casein kinase 1 delta)
- CSNK2A2 (casein kinase 2 alpha 2)
- GLYCTK (glycerate kinase)
- LIMK2 (LIM domain kinase 2)
- PKN1 (protein kinase N1)
- PRKACB (protein kinase cAMP-activated catalytic subunit beta)
- PRKRA (protein activator of interferon induced protein kinase EIF2AK2)
- VRK1 (VRK serine/threonine kinase 1)
- YWHAZ (tyrosine 3-monooxygenase/tryptophan 5-monooxygenase activation protein zeta)

Shown not to apply (2):
- COQ8A (coenzyme Q8A): involved in, ISS
- TRIB2 (tribbles pseudokinase 2): involved in, ISS

Further genes annotated to more specific terms (10):
RPS6KB1 IGF1R FYN PCK1 CDK1 STK10 CDK10 CSNK1B CAMK2B MAP3K7

GO term: protein phosphorylation
The process of introducing a phosphate group on to a protein.
Identifier: GO:0006468
Synonyms: protein amino acid phosphorylation
Parent terms: is a phosphorylation; is a protein modification process
Child terms with annotated genes: I-kappaB phosphorylation (1); peptidyl-serine phosphorylation (6); peptidyl-threonine phosphorylation (2); peptidyl-tyrosine phosphorylation (1); protein autophosphorylation (4)
